early infantile epileptic encephalopathy
Rattus norvegicus, Alliance of Genome Resources disease annotations

A neonatal period electroclinical syndrome that is characterized by tonic spasms and partial seizures.

Identifier: DOID:0050709
Synonyms: DEVELOPMENTAL ENCEPHALOPATHY WITH EPILEPSY; EARLY-INFANTILE DEE; early infantile epileptic encephalopathy with burst-suppression; EARLY INFANTILE EPILEPTIC ENCEPHALOPATHY WITH SUPPRESSION BURSTS
Parent terms: is a neonatal period electroclinical syndrome
Child terms with annotated genes: congenital disorder of glycosylation type IIm (1); developmental and epileptic encephalopathy 64 (2); developmental and epileptic encephalopathy 85 (1); developmental and epileptic encephalopathy 90 (1); multiple congenital anomalies-hypotonia-seizures syndrome 2 (1); developmental and epileptic encephalopathy 8 (1); developmental and epileptic encephalopathy 56 (1); developmental and epileptic encephalopathy 55 (1); developmental and epileptic encephalopathy 57 (1); developmental and epileptic encephalopathy 58 (1); developmental and epileptic encephalopathy 59 (1); developmental and epileptic encephalopathy 39 (1); developmental and epileptic encephalopathy 18 (1); developmental and epileptic encephalopathy 15 (1); developmental and epileptic encephalopathy 23 (1); developmental and epileptic encephalopathy 32 (1); developmental and epileptic encephalopathy 38 (1); developmental and epileptic encephalopathy 54 (1); developmental and epileptic encephalopathy 50 (1); developmental and epileptic encephalopathy 62 (1); developmental and epileptic encephalopathy 11 (1); Dravet syndrome (11); developmental and epileptic encephalopathy 44 (1); developmental and epileptic encephalopathy 47 (9); developmental and epileptic encephalopathy 63 (1); developmental and epileptic encephalopathy 40 (1); developmental and epileptic encephalopathy 45 (1); developmental and epileptic encephalopathy 24 (1); developmental and epileptic encephalopathy 65 (1); developmental and epileptic encephalopathy 19 (1); developmental and epileptic encephalopathy 60 (1); developmental and epileptic encephalopathy 51 (1); developmental and epileptic encephalopathy 61 (1); developmental and epileptic encephalopathy 37 (1); developmental and epileptic encephalopathy 4 (2); developmental and epileptic encephalopathy 31A (1); developmental and epileptic encephalopathy 5 (1); developmental and epileptic encephalopathy 14 (1); developmental and epileptic encephalopathy 3 (1); developmental and epileptic encephalopathy 49 (1); developmental and epileptic encephalopathy 41 (1); developmental and epileptic encephalopathy 21 (1); developmental and epileptic encephalopathy 27 (1); developmental and epileptic encephalopathy 13 (1); developmental and epileptic encephalopathy 66 (1); developmental and epileptic encephalopathy 43 (1); developmental and epileptic encephalopathy 48 (1); developmental and epileptic encephalopathy 16 (1); developmental and epileptic encephalopathy 17 (1); developmental and epileptic encephalopathy 29 (1); developmental and epileptic encephalopathy 28 (1); developmental and epileptic encephalopathy 25 (1); developmental and epileptic encephalopathy 42A (1); developmental and epileptic encephalopathy 52 (1); developmental and epileptic encephalopathy 46 (1); microcephaly, seizures, and developmental delay (1); developmental and epileptic encephalopathy 35 (1); developmental and epileptic encephalopathy 12 (1); developmental and epileptic encephalopathy 34 (1); developmental and epileptic encephalopathy 26 (1)
Evidence codes: IEA electronic annotation

Associated genes (18):
- Idh3b (isocitrate dehydrogenase (NAD(+)) 3 non-catalytic subunit beta): implicated via orthology, IEA based on IDH1 (Sce)
- Arx (aristaless related homeobox): implicated via orthology, IEA based on Arx (Mmu)
- Dnm2 (dynamin 2): implicated via orthology, IEA based on dyn-1 (Cel)
- Got2-ps6 (glutamic-oxaloacetic transaminase 2, pseudogene 6): implicated via orthology, IEA based on Got2 (Mmu), got2a (Dre)
- Stxbp1 (syntaxin binding protein 1): implicated via orthology, IEA based on stxbp1b (Dre)
- Idh3g (isocitrate dehydrogenase (NAD(+)) 3 non-catalytic subunit gamma): implicated via orthology, IEA based on IDH1 (Sce)
- Gnao1 (G protein subunit alpha o1): implicated via orthology, IEA based on goa-1 (Cel)
- 4933405O20Rikl (RIKEN cDNA 4933405O20 gene like): implicated via orthology, IEA based on IDH1 (Sce)
- Dnm3 (dynamin 3): implicated via orthology, IEA based on dyn-1 (Cel)
- Idh3a (isocitrate dehydrogenase (NAD(+)) 3 catalytic subunit alpha): implicated via orthology, IEA based on IDH2 (Sce)
- Ddrgk1 (DDRGK domain containing 1): implicated via orthology, IEA based on ufbp-1 (Cel)
- Ufsp2 (UFM1-specific peptidase 2): implicated via orthology, IEA based on odr-8 (Cel)
- Rars2 (arginyl-tRNA synthetase 2, mitochondrial): implicated via orthology, IEA based on MSR1 (Sce)
- Uba5 (ubiquitin-like modifier activating enzyme 5): implicated via orthology, IEA based on uba-5 (Cel)
- Cdk5rap3 (CDK5 regulatory subunit associated protein 3): implicated via orthology, IEA based on cdkr-3 (Cel)
- Scn8a (sodium voltage-gated channel alpha subunit 8): implicated via orthology, IEA based on Scn8a (Mmu)
- Got2 (glutamic-oxaloacetic transaminase 2): implicated via orthology, IEA based on Got2 (Mmu), got2a (Dre)
- Dnm1 (dynamin 1): implicated via orthology, IEA based on dyn-1 (Cel)

Further genes annotated to more specific terms (106):
- Fgf13 (fibroblast growth factor 13)
- Scn4a (sodium voltage-gated channel alpha subunit 4)
- St3gal3 (ST3 beta-galactoside alpha-2,3-sialyltransferase 3)
- Scn3a (sodium voltage-gated channel alpha subunit 3)
- Szt2 (SZT2 subunit of KICSTOR complex)
- Cdkl5 (cyclin-dependent kinase-like 5)
- Kcnq5 (potassium voltage-gated channel subfamily Q member 5)
- Fgf3 (fibroblast growth factor 3)
- Arhgef9 (Cdc42 guanine nucleotide exchange factor 9)
- Grin2b (glutamate ionotropic receptor NMDA type subunit 2B)
- Ntrk2 (neurotrophic receptor tyrosine kinase 2)
- Rhobtb1 (Rho-related BTB domain containing 1)
- Gabra5 (gamma-aminobutyric acid type A receptor subunit alpha 5)
- Slc12a5 (solute carrier family 12 member 5)
- Grin2d (glutamate ionotropic receptor NMDA type subunit 2D)
- Adam22 (ADAM metallopeptidase domain 22)
- Dalrd3 (DALR anticodon binding domain containing 3)
- Kcnt1 (potassium sodium-activated channel subfamily T member 1)
- Pnkp (polynucleotide kinase 3'-phosphatase)
- Actl6b (actin-like 6B)
- Cad (carbamoyl-phosphate synthetase 2, aspartate transcarbamylase, and dihydroorotase)
- Cux2 (cut-like homeobox 2)
- Pacs2 (phosphofurin acidic cluster sorting protein 2)
- Hnrnpu (heterogeneous nuclear ribonucleoprotein U)
- Kcnt2 (potassium sodium-activated channel subfamily T member 2)
- Alg13 (ALG13, UDP-N-acetylglucosaminyltransferase subunit)
- Cnpy3 (canopy FGF signaling regulator 3)
- Phactr1 (phosphatase and actin regulator 1)
- Frrs1l (ferric-chelate reductase 1-like)
- Fgf7 (fibroblast growth factor 7)
- Tbc1d24 (TBC1 domain family, member 24)
- Scn9a (sodium voltage-gated channel alpha subunit 9)
- Neurod2 (neuronal differentiation 2)
- Mdh2 (malate dehydrogenase 2)
- Scn5a (sodium voltage-gated channel alpha subunit 5)
- Fgf6 (fibroblast growth factor 6)
- Kcnq3 (potassium voltage-gated channel subfamily Q member 3)
- Dennd5a (DENN domain containing 5A)
- Cplx1 (complexin 1)
- Gabrb3 (gamma-aminobutyric acid type A receptor subunit beta 3)
- Fgf12 (fibroblast growth factor 12)
- Scn2a (sodium voltage-gated channel alpha subunit 2)
- Fgf10 (fibroblast growth factor 10)
- Eef1a2 (eukaryotic translation elongation factor 1 alpha 2)
- Trak2 (trafficking kinesin protein 2)
- Slc35a2 (solute carrier family 35 member A2)
- Eef1a1 (eukaryotic translation elongation factor 1 alpha 1)
- Gls2 (glutaminase 2)
- Sik1 (salt-inducible kinase 1)
- Fgf22 (fibroblast growth factor 22)
- Cdk8 (cyclin-dependent kinase 8)
- Guf1 (GTP binding elongation factor GUF1)
- Mdh1 (malate dehydrogenase 1)
- Eef1a1l1 (eukaryotic translation elongation factor 1 alpha 1 like 1)
- Fgf5 (fibroblast growth factor 5)
- Gls (glutaminase)
- Rnf13 (ring finger protein 13)
- Arv1 (ARV1 fatty acid homeostasis modulator)
- Gabrg2 (gamma-aminobutyric acid type A receptor subunit gamma 2)
- Hcn1 (hyperpolarization-activated cyclic nucleotide-gated potassium channel 1)
- Trak1 (trafficking kinesin protein 1)
- Slc1a2 (solute carrier family 1 member 2)
- Kcnb1 (potassium voltage-gated channel subfamily B member 1)
- Cdk19 (cyclin-dependent kinase 19)
- Sptan1 (spectrin, alpha, non-erythrocytic 1)
- Smc1a (structural maintenance of chromosomes 1A)
- Hap1 (huntingtin-associated protein 1)
- Synj1 (synaptojanin 1)
- Ugdh (UDP-glucose 6-dehydrogenase)
- Cacna1a (calcium voltage-gated channel subunit alpha1 A)
- Pigq (phosphatidylinositol glycan anchor biosynthesis, class Q)
- Eef1a1-ps15 (eukaryotic translation elongation factor 1 alpha 1, pseudogene 15)
- Gabra2 (gamma-aminobutyric acid type A receptor subunit alpha 2)
- Ywhag (tyrosine 3-monooxygenase/tryptophan 5-monooxygenase activation protein, gamma)
- Scn1a (sodium voltage-gated channel alpha subunit 1)
- Slc25a22 (solute carrier family 25 member 22)
- Kcna2 (potassium voltage-gated channel subfamily A member 2)
- Pigb (phosphatidylinositol glycan anchor biosynthesis, class B)
- Ap3b2 (adaptor related protein complex 3 subunit beta 2)
- Gad1 (glutamate decarboxylase 1)
- Ugp2 (UDP-glucose pyrophosphorylase 2)
- Cacna1e (calcium voltage-gated channel subunit alpha1 E)
- Dmxl2 (Dmx-like 2)
- Scn10a (sodium voltage-gated channel alpha subunit 10)
- Scn7a (sodium voltage-gated channel alpha subunit 7)
- Scn1b (sodium voltage-gated channel beta subunit 1)
- Gabrb1 (gamma-aminobutyric acid type A receptor subunit beta1)
- Gabra1 (gamma-aminobutyric acid type A receptor subunit alpha 1)
- Plcb1 (phospholipase C beta 1)
- Slc13a5 (solute carrier family 13 member 5)
- Necap1 (NECAP endocytosis associated 1)
- Wwox (WW domain-containing oxidoreductase)
- Stxbp2 (syntaxin binding protein 2)
- Aars1 (alanyl-tRNA synthetase 1)
- Slc25a12 (solute carrier family 25 member 12)
- Rhobtb2 (Rho-related BTB domain containing 2)
- Fgf16 (fibroblast growth factor 16)
- Pars2 (prolyl-tRNA synthetase 2, mitochondrial)
- Gabbr2 (gamma-aminobutyric acid type B receptor subunit 2)
- Dock7 (dedicator of cytokinesis 7)
- Piga (phosphatidylinositol glycan anchor biosynthesis, class A)
- Pigp (phosphatidylinositol glycan anchor biosynthesis, class P)
- Cyfip2 (cytoplasmic FMR1 interacting protein 2)
- Kcnq2 (potassium voltage-gated channel subfamily Q member 2)
- Itpa (inosine triphosphatase)
- Scn11a (sodium voltage-gated channel alpha subunit 11)
